# [2Fe-2S] cluster assembly

Organism: Saccharomyces cerevisiae S288C
Source: Gene Ontology annotations
Aspect: biological process
Evidence codes: IBA biological aspect of ancestor; IEA electronic annotation; IMP mutant phenotype

The incorporation of two iron atoms and two sulfur atoms into an iron-sulfur cluster.

Genes annotated directly (4):
- SSQ1 (Hsp70 family ATPase SSQ1): involved in, IMP (occurs in mitochondrion; has input YAH1) PMID:11273703
- JAC1 (J-type chaperone JAC1): involved in, IMP (occurs in mitochondrion; has input YAH1) PMID:11273703; IEA; IBA
- GRX5 (monothiol glutaredoxin GRX5): involved in, IMP PMID:23615440; IEA
- NFS1 (cysteine desulfurase): involved in, IEA

Identifier: GO:0044571
Synonyms: 2Fe-2S cluster assembly
Parent terms: is a iron-sulfur cluster assembly
